Organism: Caenorhabditis elegans
Source: WormEnrichr library Phenotype AutoRIF
Set type: genes linked to the term through PubMed papers that mention both

Genes (12):
rpm-1, unc-33, C56E6.2, mak-2, str-217, unc-44, ubh-1, unc-52, kvs-1, usp-46, epi-1, aex-3

Gene list: nervous system morphology variant
